# positive regulation of chondrocyte differentiation (GO:0032332)

Organism: Gallus gallus
Source: miEAA, GO Annotations indirect mature

microRNAs (1):
gga-miR-221-3p
